Disease: Alzheimer's disease 18
Species: Mus musculus
Database: Alliance of Genome Resources disease annotations
Description: An Alzheimer's disease that has material basis in a mutation in the ADAM10 gene on chromosome 15q21.
Identifier: DOID:0110050
Synonyms: AD18; Alzheimer's disease 18, late onset; Alzheimer disease 18; late-onset Alzheimer disease-18
Parent terms: is a monogenic disease; is a Alzheimer's disease
Evidence codes: IEA electronic annotation

Associated genes (1):
- Adam10 (a disintegrin and metallopeptidase domain 10): implicated via orthology, IEA based on kuz (Dme); IEA based on ADAM10 (Hsa)
